Organism: Homo sapiens
Source: Enrichr library DSigDB
Set type: genes related to a drug: targets, kinase assay hits, perturbation signatures and literature links
Resource: http://tanlab.ucdenver.edu/DSigDB/DSigDBv1.0/

Genes (14):
- AR (androgen receptor)
- CRP (C-reactive protein)
- ESR1 (estrogen receptor 1)
- ESR2 (estrogen receptor 2)
- F3 (coagulation factor III, tissue factor)
- ICAM1 (intercellular adhesion molecule 1)
- MAPK1 (mitogen-activated protein kinase 1)
- MAPK3 (mitogen-activated protein kinase 3)
- NFE2L2 (NFE2 like bZIP transcription factor 2)
- NR3C1 (nuclear receptor subfamily 3 group C member 1)
- PGR (progesterone receptor)
- SELE (selectin E)
- SERPINE1 (serpin family E member 1)
- VCAM1 (vascular cell adhesion molecule 1)

Gene set: 5630-53-5 CTD 00001286
